Organism: Homo sapiens
Source: miEAA, GO Annotations indirect mature

microRNAs (70):
hsa-miR-1-3p, hsa-miR-10b-3p, hsa-miR-1236-3p, hsa-miR-124-3p, hsa-miR-1252-3p, hsa-miR-138-1-3p, hsa-miR-143-3p, hsa-miR-146a-3p, hsa-miR-146a-5p, hsa-miR-147a, hsa-miR-155-5p, hsa-miR-16-5p, hsa-miR-190a-3p, hsa-miR-2276-5p, hsa-miR-24-3p, hsa-miR-26b-5p, hsa-miR-29a-5p, hsa-miR-301a-5p, hsa-miR-301b-5p, hsa-miR-3183, hsa-miR-3191-5p, hsa-miR-329-3p, hsa-miR-335-3p, hsa-miR-335-5p, hsa-miR-362-3p,
hsa-miR-3622a-5p, hsa-miR-3662, hsa-miR-3685, hsa-miR-377-3p, hsa-miR-384, hsa-miR-3911, hsa-miR-3920, hsa-miR-3921, hsa-miR-3941, hsa-miR-4269, hsa-miR-4469, hsa-miR-4653-5p, hsa-miR-4667-3p, hsa-miR-4708-5p, hsa-miR-4710, hsa-miR-4723-3p, hsa-miR-4770, hsa-miR-4775, hsa-miR-4789-3p, hsa-miR-4789-5p, hsa-miR-489-3p, hsa-miR-5011-5p, hsa-miR-5193, hsa-miR-5195-5p, hsa-miR-5571-3p,
hsa-miR-5702, hsa-miR-574-5p, hsa-miR-603, hsa-miR-6088, hsa-miR-642a-5p, hsa-miR-644a, hsa-miR-6515-3p, hsa-miR-6715b-5p, hsa-miR-6749-3p, hsa-miR-6768-5p, hsa-miR-6769b-3p, hsa-miR-6780a-3p, hsa-miR-6867-5p, hsa-miR-6881-3p, hsa-miR-6887-3p, hsa-miR-7111-3p, hsa-miR-7855-5p, hsa-miR-7975, hsa-miR-8485, hsa-miR-937-5p

microRNA set: negative regulation of calcium ion transport (GO:0051926)
